# regulation of dendritic spine development

Organism: Bos taurus
Source: Gene Ontology annotations
Aspect: biological process
Evidence codes: IEA electronic annotation

Any process that modulates the rate, frequency, or extent of dendritic spine development, the process whose specific outcome is the progression of the dendritic spine over time, from its formation to the mature structure.

Genes annotated directly (2):
- ARF6 (ADP ribosylation factor 6): involved in, IEA
- FMR1 (Fragile X messenger ribonucleoprotein 1): involved in, IEA

Further genes annotated to more specific terms (14):
EFNA1, NGEF, DHX36, CUX2, C1H21orf91, PTPRS, CAPRIN2, FOXO6, DLG5, PAFAH1B1, RELN, CAMK1, CAPRIN1, CAMK2B

Identifier: GO:0060998
Parent terms: is a regulation of developmental process
Regulates: regulates dendritic spine development
Child terms with annotated genes: positive regulation of dendritic spine development (11); negative regulation of dendritic spine development (3)
